# Retinitis Pigmentosa 25

Organism: Homo sapiens
Source: DisGeNET, all sources
Class: Disease or Syndrome

Score 0.3 or more (1):
EYS

Score 0.1 to 0.3 (1):
PHF3

Score below 0.1, mostly text-mined (4):
ELOVL4 LGSN ELOVL5 SMAP1

UMLS: C1864446
